Organism: Sus scrofa
Source: miEAA, miRBase Seed family mature

microRNAs (1):
ssc-miR-9796-3p

microRNA set: AGGGAAC
